Organism: Gallus gallus
Source: Gene Ontology annotations
Aspect: biological process
Evidence codes: IEA electronic annotation

Genes annotated directly (2):
- BMP2 (bone morphogenetic protein 2): involved in, IEA
- BMP5 (bone morphogenetic protein 5): involved in, IEA

Further genes annotated to more specific terms (11):
C7orf50, DKK3, ERLIN1, ERLIN2, FANCD2OS, FGF19, INSIG1, NFKB1, PROX1, REST, WNT4

GO term: negative regulation of steroid biosynthetic process
Any process that decreases the frequency, rate or extent of the chemical reactions and pathways resulting in the formation of steroids, compounds with a 1,2,cyclopentanoperhydrophenanthrene nucleus.
Identifier: GO:0010894
Parent terms: is a negative regulation of steroid metabolic process; is a regulation of steroid biosynthetic process; is a negative regulation of lipid biosynthetic process
Regulates: negatively regulates steroid biosynthetic process
Child terms with annotated genes: negative regulation of vitamin D biosynthetic process (1); negative regulation of bile acid biosynthetic process (2); negative regulation of steroid hormone biosynthetic process (4); negative regulation of sterol biosynthetic process (4); negative regulation of androgen biosynthetic process (1); negative regulation of testosterone biosynthetic process (1)
